Organism: Rattus norvegicus
Source: Gene Ontology annotations
Aspect: biological process
Evidence codes: IEA electronic annotation; ISO sequence orthology

Genes annotated directly (2):
- Abl1 (ABL proto-oncogene 1, non-receptor tyrosine kinase): acts upstream of or within, ISO | involved in, IEA
- Abl2 (ABL proto-oncogene 2, non-receptor tyrosine kinase): acts upstream of or within, ISO | involved in, IEA

Genes annotated directly: acts upstream of or within, ISO (7):
Skor2, Lmx1b, Gas1, Gnpat, Lrp6, Cbs, Ccdc134

Further genes annotated to more specific terms (51):
- Ttc21b (tetratricopeptide repeat domain 21B)
- Serpine2 (serpin family E member 2)
- Atp2b2 (ATPase plasma membrane Ca2+ transporting 2)
- Ulk1 (unc-51 like autophagy activating kinase 1)
- Whrn (whirlin)
- Atxn2 (ataxin 2)
- Coq8b (coenzyme Q8B)
- Atp7a (ATPase copper transporting alpha)
- Dab1 (DAB adaptor protein 1)
- Mtpn (myotrophin)
- Usp9x (ubiquitin specific peptidase 9, X-linked)
- Dll1 (delta like canonical Notch ligand 1)
- Faim2 (Fas apoptotic inhibitory molecule 2)
- Cntnap2 (contactin associated protein 2)
- Slc25a46 (solute carrier family 25, member 46)
- Tuba1a (tubulin, alpha 1A)
- Cbln1 (cerebellin 1 precursor)
- Pcnt (pericentrin)
- Gli2 (GLI family zinc finger 2)
- Rora (RAR-related orphan receptor A)
- Ttll1 (TTL family tubulin polyglutamylase complex subunit L1)
- Lhx5 (LIM homeobox 5)
- Cacna1a (calcium voltage-gated channel subunit alpha1 A)
- Grid2 (glutamate ionotropic receptor delta type subunit 2)
- Lhx1 (LIM homeobox 1)
- Psap (prosaposin)
- Trnp1 (TMF1-regulated nuclear protein 1)
- Kndc1 (kinase non-catalytic C-lobe domain containing 1)
- Gli1 (GLI family zinc finger 1)
- Zfp365 (zinc finger protein 365)
- Wnt7a (Wnt family member 7A)
- Cdk5 (cyclin-dependent kinase 5)
- Agtpbp1 (ATP/GTP binding carboxypeptidase 1)
- Ldb1 (LIM domain binding 1)
- Prox1 (prospero homeobox 1)
- Foxp2 (forkhead box P2)
- Rfx4 (regulatory factor X4)
- Cend1 (cell cycle exit and neuronal differentiation 1)
- Map2k1 (mitogen activated protein kinase kinase 1)
- Comt (catechol-O-methyltransferase)
- Hspa5 (heat shock protein family A (Hsp70) member 5)
- Ophn1 (oligophrenin 1)
- Nrxn1 (neurexin 1)
- Gba1 (glucosylceramidase beta 1)
- Top2a (DNA topoisomerase II alpha)
- Wnt1 (Wnt family member 1)
- Smo (smoothened, frizzled class receptor)
- Ptpn11 (protein tyrosine phosphatase, non-receptor type 11)
- Herc1 (HECT and RLD domain containing E3 ubiquitin protein ligase family member 1)
- Kif14 (kinesin family member 14)
- Nfix (nuclear factor I X)

GO term: cerebellum morphogenesis
The process in which the anatomical structure of the cerebellum is generated and organized. The cerebellum is the portion of the brain in the back of the head between the cerebrum and the pons. The cerebellum controls balance for walking and standing, modulates the force and range of movement and is involved in the learning of motor skills.
Identifier: GO:0021587
Parent terms: is a anatomical structure morphogenesis; part of cerebellum development; part of hindbrain morphogenesis
Child terms with annotated genes: cerebellum formation (1); cerebellum structural organization (2); cerebellar cortex morphogenesis (50)
